Transcription factor: MTA2 (metastasis associated 1 family member 2)
Species: Homo sapiens
Database: TransmiR v3, ChIP-seq

Level 1: binding at a predicted promoter (206):
hsa-let-7e, hsa-mir-10394, hsa-mir-10401, hsa-mir-11401, hsa-mir-1180, hsa-mir-1200, hsa-mir-12118, hsa-mir-12127, hsa-mir-12136, hsa-mir-1225, hsa-mir-1243, hsa-mir-1244-1, hsa-mir-1250, hsa-mir-125a, hsa-mir-1286, hsa-mir-129-1, hsa-mir-1296, hsa-mir-1301, hsa-mir-1302-8, hsa-mir-130a, hsa-mir-130b, hsa-mir-135b, hsa-mir-139, hsa-mir-141, hsa-mir-144,
hsa-mir-146b, hsa-mir-1470, hsa-mir-151a, hsa-mir-1537, hsa-mir-15a, hsa-mir-16-1, hsa-mir-181c, hsa-mir-181d, hsa-mir-182, hsa-mir-1843, hsa-mir-200c, hsa-mir-206, hsa-mir-21, hsa-mir-23a, hsa-mir-24-2, hsa-mir-27a, hsa-mir-301b, hsa-mir-3064, hsa-mir-30a, hsa-mir-3122, hsa-mir-3132, hsa-mir-3137, hsa-mir-3150b, hsa-mir-3155a, hsa-mir-3158-2,
hsa-mir-3179-1, hsa-mir-3179-2, hsa-mir-3179-3, hsa-mir-3179-4, hsa-mir-3180-1, hsa-mir-3180-2, hsa-mir-3180-3, hsa-mir-3180-4, hsa-mir-3180-5, hsa-mir-3183, hsa-mir-3184, hsa-mir-3190, hsa-mir-320e, hsa-mir-326, hsa-mir-338, hsa-mir-342, hsa-mir-3613, hsa-mir-3614, hsa-mir-3648-1, hsa-mir-3649, hsa-mir-3660, hsa-mir-3661, hsa-mir-3675, hsa-mir-3679, hsa-mir-3681,
hsa-mir-3686, hsa-mir-3918, hsa-mir-3921, hsa-mir-3925, hsa-mir-3927, hsa-mir-3940, hsa-mir-3941, hsa-mir-3945, hsa-mir-3972, hsa-mir-3975, hsa-mir-422a, hsa-mir-4252, hsa-mir-4256, hsa-mir-4257, hsa-mir-4265, hsa-mir-4269, hsa-mir-4287, hsa-mir-4293, hsa-mir-4304, hsa-mir-4310, hsa-mir-4316, hsa-mir-4317, hsa-mir-4425, hsa-mir-4439, hsa-mir-4451,
hsa-mir-4470, hsa-mir-4477a, hsa-mir-4477b, hsa-mir-4484, hsa-mir-4486, hsa-mir-4489, hsa-mir-4492, hsa-mir-4493, hsa-mir-4496, hsa-mir-4507, hsa-mir-4513, hsa-mir-4518, hsa-mir-451a, hsa-mir-4522, hsa-mir-4526, hsa-mir-4530, hsa-mir-4537, hsa-mir-4538, hsa-mir-4539, hsa-mir-4632, hsa-mir-4645, hsa-mir-4647, hsa-mir-4654, hsa-mir-4655, hsa-mir-4659b,
hsa-mir-4660, hsa-mir-4667, hsa-mir-4668, hsa-mir-4690, hsa-mir-4706, hsa-mir-4726, hsa-mir-4728, hsa-mir-4732, hsa-mir-4734, hsa-mir-4736, hsa-mir-4740, hsa-mir-4745, hsa-mir-4754, hsa-mir-4761, hsa-mir-492, hsa-mir-5003, hsa-mir-5047, hsa-mir-5087, hsa-mir-5188, hsa-mir-5190, hsa-mir-5195, hsa-mir-5196, hsa-mir-548aa-2, hsa-mir-548h-5, hsa-mir-548o,
hsa-mir-548v, hsa-mir-556, hsa-mir-5571, hsa-mir-564, hsa-mir-5684, hsa-mir-5692a-2, hsa-mir-5692c-2, hsa-mir-5696, hsa-mir-582, hsa-mir-591, hsa-mir-603, hsa-mir-6077, hsa-mir-6127, hsa-mir-6129, hsa-mir-6132, hsa-mir-616, hsa-mir-619, hsa-mir-6504, hsa-mir-6505, hsa-mir-6511a-2, hsa-mir-6513, hsa-mir-6516, hsa-mir-657, hsa-mir-661, hsa-mir-6717,
hsa-mir-6718, hsa-mir-6724-1, hsa-mir-6724-2, hsa-mir-6724-3, hsa-mir-6731, hsa-mir-6741, hsa-mir-6746, hsa-mir-6754, hsa-mir-6770-2, hsa-mir-6787, hsa-mir-6791, hsa-mir-6825, hsa-mir-6859-1, hsa-mir-6859-4, hsa-mir-6863, hsa-mir-6868, hsa-mir-6871, hsa-mir-6880, hsa-mir-7109, hsa-mir-759, hsa-mir-762, hsa-mir-7846, hsa-mir-7854, hsa-mir-7856, hsa-mir-7976,
hsa-mir-8071-1, hsa-mir-8072, hsa-mir-8082, hsa-mir-8089, hsa-mir-92b, hsa-mir-99b

Level 2: binding at a promoter supported by high-throughput data (118):
- hsa-mir-6802
- hsa-mir-6133
- hsa-mir-4511
- hsa-mir-6847
- hsa-mir-4738
- hsa-mir-1322
- hsa-mir-6798
- hsa-mir-6770-3
- hsa-mir-941-3
- hsa-mir-191
- hsa-mir-5010
- hsa-mir-4506
- hsa-mir-6750
- hsa-mir-941-1
- hsa-mir-941-5
- hsa-mir-3656
- hsa-mir-146a
- hsa-mir-5688
- hsa-mir-3174
- hsa-mir-6797
- hsa-mir-1302-5
- hsa-mir-6864
- hsa-mir-6511b-1
- hsa-mir-548aw
- hsa-mir-33a
- hsa-mir-1539
- hsa-mir-562
- hsa-mir-3910-2
- hsa-mir-1303
- hsa-mir-30d
- hsa-mir-941-4
- hsa-mir-6816
- hsa-mir-3115
- hsa-mir-4263
- hsa-mir-7705
- hsa-mir-6803
- hsa-mir-30e
- hsa-mir-6866
- hsa-mir-4781
- hsa-mir-664a
- hsa-mir-6770-1
- hsa-mir-4485
- hsa-mir-1285-1
- hsa-mir-4727
- hsa-mir-4315-1
- hsa-mir-6766
- hsa-mir-6834
- hsa-mir-630
- hsa-mir-6873
- hsa-mir-6817
- hsa-mir-4315-2
- hsa-mir-571
- hsa-mir-922
- hsa-mir-3163
- hsa-mir-423
- hsa-mir-6836
- hsa-mir-5001
- hsa-mir-4779
- hsa-mir-6832
- hsa-mir-1278
- hsa-mir-593
- hsa-mir-6790
- hsa-mir-6889
- hsa-mir-6852
- hsa-mir-3158-1
- hsa-mir-4258
- hsa-mir-6862-1
- hsa-mir-1236
- hsa-mir-6862-2
- hsa-mir-4721
- hsa-mir-6728
- hsa-mir-30c-1
- hsa-mir-4720
- hsa-mir-1254-1
- hsa-mir-6869
- hsa-mir-3192
- hsa-mir-3654
- hsa-mir-5094
- hsa-mir-3662
- hsa-mir-6514
- hsa-mir-548o-2
- hsa-mir-548k
- hsa-mir-486-1
- hsa-mir-6865
- hsa-mir-5009
- hsa-mir-877
- hsa-mir-6853
- hsa-mir-611
- hsa-mir-6885
- hsa-mir-3653
- hsa-mir-6511a-1
- hsa-mir-6735
- hsa-mir-425
- hsa-mir-3939
- hsa-mir-3121
- hsa-mir-6515
- hsa-mir-558
- hsa-mir-6780b
- hsa-mir-6511b-2
- hsa-mir-6804
- hsa-mir-499a
- hsa-mir-4677
- hsa-mir-2277
- hsa-mir-4448
- hsa-mir-548d-1
- hsa-mir-6749
- hsa-mir-22
- hsa-mir-1293
- hsa-mir-6831
- hsa-mir-941-2
- hsa-mir-548at
- hsa-mir-6125
- hsa-mir-30b
- hsa-mir-7847
- hsa-mir-3150a
- hsa-mir-3146
- hsa-mir-6786
- hsa-mir-3142
